positive regulation of DNA metabolic process
Macaca mulatta, Gene Ontology annotations

Any process that activates or increases the frequency, rate or extent of the chemical reactions and pathways involving DNA.

Identifier: GO:0051054
Synonyms: positive regulation of DNA metabolism; up regulation of DNA metabolic process; up-regulation of DNA metabolic process; upregulation of DNA metabolic process
Parent terms: is a positive regulation of macromolecule metabolic process; is a regulation of DNA metabolic process
Regulates: positively regulates DNA metabolic process
Child terms with annotated genes: positive regulation of telomere maintenance (34); positive regulation of DNA repair (105); positive regulation of DNA replication (25); positive regulation of DNA recombination (57); positive regulation of DNA strand elongation (1); positive regulation of strand invasion (1); positive regulation of mitochondrial DNA metabolic process (1); positive regulation of DNA catabolic process (1); positive regulation of DNA biosynthetic process (17)
Aspect: biological process
Evidence codes: IEA electronic annotation

Genes annotated directly (3):
- AGER (advanced glycosylation end-product specific receptor): involved in, IEA
- ATAD5 (ATPase family AAA domain containing 5): involved in, IEA
- INO80 (INO80 complex ATPase subunit): involved in, IEA

Further genes annotated to more specific terms (163):
ABRAXAS1, ACTB, ACTL6A, ACTR2, ANKRD66, ARID2, ATM, ATRX, BABAM1, BABAM2, BAZ1A, BRCA1, BRCC3, BRD8, BRPF3, CCDC117, CCND2, CCT2, CCT7, CDC7, CDT1, CEBPG, CIZ1, CREBBP, CTC1,
CYREN, DBF4, DBF4B, DDX11, DERPC, DHX36, DHX9, DMAP1, DYRK1A, E2F7, E2F8, EGFR, EP400, EPC1, EPC2, ERCC1, ERCC6, EREG, EYA1, EYA2, EYA3, EYA4, FAF1, FAM168A, FANCB,
FBXO4, FGF10, FMN2, FOXM1, GLI1, GNL3, HDAC10, HDGFL2, HELQ, HGF, HMCES, HNRNPA1, IL6, ING3, INO80C, INO80D, KAT5, KAT7, KHDC3L, KMT5B, KMT5C, LOC114678803, MAD2L2, MAPK1, MAPK3,
MBTD1, MEAF6, MGMT, MLH1, MORF4L1, MORF4L2, MRE11, MRGBP, MRNIP, MSH2, NABP2, NBN, NFRKB, NOX4, NPAS2, PARN, PARP1, PARP3, PAXIP1, PCNA, PDGFB, PDGFRB, PELI1, PIAS4, PML,
PMS2, PNKP, POT1, PPP1R10, PRKCD, PRKCG, PRKD2, PRKDC, PRMT1, RAD50, RAD51AP1, REDIC1, RIF1, RNF126, RNF168, RNF8, RPS3, RTEL1, RUVBL1, RUVBL2, SETMAR, SHLD1, SIRT1, SIRT6, SKP2,
SLC25A16, SLF1, SLF2, SLX4, SMARCA5, SMCHD1, SMOC2, SPIDR, SPIRE1, SPIRE2, SSBP1, STN1, TERF2, TFPT, TFRC, TGFB1, TIMELESS, TMEM161A, TNFSF12, TNFSF13, TNKS, TNKS2, TP53BP1, TRIM28, TRIM72,
UBE2N, UBE2V2, UCHL3, UIMC1, VPS72, WAS, WDR48, WHR1, WRAP53, WRN, YEATS4, YY1, ZNF346
